# THRB (thyroid hormone receptor beta)

Organism: Homo sapiens
Source: ChEA3 tissue library, hematopoietic
Content: genes co-expressed with the factor in samples of this tissue

Co-expressed genes (300):
TEX46, CH17-13I23.2, HMGN2P35, KRT18P27, CA7, EXPH5, RPS29P6, CMBL, RPL30P15, ADH1A, LSM11, TEX55, CICP9, CYCSP17, RP11-413E6.11, CTAGE11P, DYNLL1P4, DPP10, SIRT3, TM2D2, PRR13P1, TPCN2, RP11-241I20.1, NFIA, RP11-124G5.1,
HCRT, RP11-321A17.3, EIF1P1, CDY19P, NCSTNP1, PURA, CDH1, KLK3, CBX1P2, RP11-496B10.1, GNRH1, KLK2, CPNE4, STEAP2, DNAH5, RP11-5P18.1, ARFGEF3, GAPDHS, ZNF519P3, USP9YP25, MICOS10P4, CYCSP12, USP9YP6, RP11-22B10.3, RP1-27C22.1,
H4C5, RPL34P22, RP11-512G4.1, AMELX, ZNF415, CAST, ZNF440, RP11-64K7.1, DDI2, DMXL1, OR51A8P, RP11-386M24.5, SLC10A4, UBXN10, AC013410.1, NPM1P6, PRUNE1P1, RP11-1325J9.1, RP11-486O13.3, ADD2, FAM149B1, NADK2, POLR3GL, EPCAM, SLC26A2,
RP11-409C19.2, RPL31P59, UBE2FP2, OFD1P9Y, CCDC149, STEAP1, RP11-1J11.1, METAP2, PCDHB12, CLDN8, CWH43, AR, RP11-155G14.5, PCDHA7, PCDHA13, MBOAT2, AC129492.1, TLCD4, SLC16A9, PTPN2P1, G3BP1, FAM241B, EGFL6, PCDHA3, OR51E1,
BORCS6, OR52R1, SLC4A4, SPINK7, ABCC6P2, DNAJC6, OR51F1, PCDHGB1, SLC9A2, LARS1, MARK2P15, CSNK2A3, FOLH1, RPL23AP49, RPS15AP34, SRD5A3P1, RSPO1, TSPAN1, LDHAL6EP, AC004076.9, PHB1P19, HMGB1P42, FGF18, ALOX15P2, AIDA,
RPS3AP6, LEPR, RP5-1173P7.1, OR51G1, ZNF175, TRIM45, AMACR, PNPO, RPL7P16, ESF1, HSFY5P, POLR1G, CYCSP51, CD36, YIPF6, CDK19, ATP5IF1, AC005363.9, DDX11L16, KCNG3, GTF2IRD2, GTF2A1, RP11-318G8.1, KLK12, RP11-468N14.3,
FTH1P11, RP11-185N2.1, TFRC, BTF3P6, U2SURP, NDRG4, TRPM8, PDCD4, CLUHP10, FAM89A, RP11-201O14.2, SMIM10, YBX1P10, ISCA2, ERI2, RP11-356O22.4, RP11-494I9.1, H3C11, SLC45A2, RP1-72E17.2, PRKD1, ST6GALNAC5, RP11-111F5.1, SEPTIN14P24, ARL5AP4,
DLGAP5, EEF1A1P11, FOXA1, RPL21P8, EEF1A1P9, H4C8, RP4-730D4.1, RP11-423H2.1, RP11-545J16.1, CYCSP34, TPTE2P4, METTL5, KLHL34, ST13P21, RP11-536C10.22, RP11-471M2.4, RFPL4AP6, TMPRSS6, DNAJC19, KLHDC7B, XPA, EEF1A1P19, CDC42BPA, RPL7P6, PUS3,
HSP90AB3P, RP11-536C10.15, TTC6, GOLGA8G, RAD50, TNK1, SAMD12, RPL12P28, CH17-478G19.2, LXN, OR1J4, RP11-51O6.1, PEX12, YIPF7, CAMK2N1, HNRNPA1L3, PPAT, RP11-20O24.4, MTCO1P28, GSTT2, MTRNR2L12, RPL21, UBL5P3, NPM1, RP11-778D9.4,
RP11-267J23.1, PKLR, RPS7P10, RP11-603J24.9, RP11-80N2.2, PTMAP5, RPS3AP5, OR9N1P, RP11-213N20.1, EEF1A1P13, RP11-277J24.1, EEF1A1P29, CDY20P, SDHAF2, HYCC1, USP17L22, DNAJC19P7, GOLGA8F, TYW1, EEF1A1P22, LYPLA2P3, OR1N2, RAP1BP1, SYF2P1, ALDH1A1,
OR4K17, CAMK2N2, AC016716.1, SPATA31B1P, RP3-426I6.2, RP1-197J16.2, STX19, AC010904.1, AC008280.3, MTCO1P55, GS1-388B5.2, MTND1P23, RP11-762J3.1, AC010468.1, RP11-632C17__A.1, BCCIP, AKR1C3, MTHFD2P1, RPL4P5, AP000857.2, TUBBP2, ARV1, RP11-548K12.9, RAC1P6, TDRP,
PCDHB3, PGDP1, CDY14P, CDY23P, MPC2, ARHGAP39, TLN2, SLC30A9, RP11-197O8.1, ELOCP12, ELOCP6, RP11-175B9.2, RP1-202I21.3, AC002366.3, MTRNR2L1, RPL7P23, SOD1, OR6C73P, RP11-377K22.2, AC006427.2, RPS3AP26, BTNL10P, CALR4P, SRGNP1, PABPC1L2B
